Gene list: Ganglioside GT2 (d18:1/18:0)
Species: Homo sapiens
Database: Harmonizome dataset HMDB Metabolites of Enzymes
Link: http://www.hmdb.ca/metabolites/HMDB12040
Set type: metabolite
Association: protein-metabolite associations by manual literature curation
Measurement: association by literature curation

Genes (39):
PIGM PIGF GLTP CD1D PIGY PIGA GPAA1 PIGC PIGO PIGQ PIGW PIGL GBGT1 CPTP PIGK GM2A B3GALT5 PLEKHA8P1 PIGG PIGV CD1E CD1A PIGX PIGB PIGZ
B3GNT5 PIGP NPC2 CD1B CD1C GLTPD2 LBP PIGS PLEKHA8 PIGU PIGH PIGN GBA2 PIGT
